# mitochondrion transport along microtubule

Organism: Xenopus tropicalis
Source: Gene Ontology annotations
Aspect: biological process
Evidence codes: IBA biological aspect of ancestor; ISS sequence or structural similarity

The directed movement of a mitochondrion along a microtubule, mediated by motor proteins.

Genes annotated directly (3):
- kifbp (kinesin family binding protein): acts upstream of or within, ISS
- rhot1 (ras homolog family member T1): involved in, IBA
- rhot2 (ras homolog family member T2): acts upstream of or within, ISS | involved in, IBA

Further genes annotated to more specific terms (4):
- actr10 (actin-related protein 10 homolog)
- armc10 (armadillo repeat containing 10)
- spast (spastin)
- sybu (syntabulin)

Identifier: GO:0047497
Synonyms: mitochondrial migration along microtubule; mitochondrial transport along microtubule
Parent terms: is a establishment of mitochondrion localization, microtubule-mediated; is a organelle transport along microtubule
Child terms with annotated genes: axonal transport of mitochondrion (4)
